Curated Gene Ontology annotations of one organism
Evidence codes: EXP inferred from experiment; ISS sequence or structural similarity

bacterial microcompartment (cellular component, GO:0031469)
- pduL (Phosphate propanoyltransferase): located in, ISS

cytoplasm (cellular component, GO:0005737)
- trmJ (tRNA (cytidine/uridine-2'-O-)-methyltransferase TrmJ): located in, ISS

periplasmic space (cellular component, GO:0042597)
- aztD (Zinc chaperone AztD): located in, EXP PMID:31428696

plasma membrane (cellular component, GO:0005886)
- leuE (Leucine efflux protein): located in, ISS

alpha,alpha-trehalose-phosphate synthase (UDP-forming) activity (molecular function, GO:0003825)
- otsA (Trehalose-6-phosphate synthase): enables, ISS

glycerol kinase activity (molecular function, GO:0004370)
- glpK (Glycerol kinase): enables, ISS

magnesium ion binding (molecular function, GO:0000287)
- cof (HMP-PP phosphatase): enables, ISS

phosphatase activity (molecular function, GO:0016791)
- cof: enables, ISS

protein homodimerization activity (molecular function, GO:0042803)
- hemF (Oxygen-dependent coproporphyrinogen-III oxidase): enables, ISS

ribonucleoside triphosphate phosphatase activity (molecular function, GO:0017111)
- CKO_03392 (Inosine/xanthosine triphosphatase): enables, ISS

tRNA (cytidine(32)-2'-O-ribose)-methyltransferase activity (molecular function, GO:0106339)
- trmJ: enables, ISS

tRNA (cytidine(32)/uridine(32)-2'-O-ribose)-methyltransferase activity (molecular function, GO:0160206)
- trmJ: enables, ISS

glycerol metabolic process (biological process, GO:0006071)
- glpK: involved in, ISS

Organism: Citrobacter koseri ATCC BAA-895
